Organism: Canis lupus familiaris
Source: Gene Ontology annotations
Aspect: molecular function
Evidence codes: IBA biological aspect of ancestor; IEA electronic annotation

Genes annotated directly: enables, IEA (29):
A0A8I3P5N9 APOA1 APOA2 BCOR CAMKMT DNAJA1 DNAJA2 DNAJA3 DNAJA4 DNAJC7 ETFBKMT FAF1 HTT ITGAM LIMK1 LMAN2 METTL18 METTL21C METTL23 NMI PACRG PDXP PPID PRKN SPN
SSUH2 STUB1 TPR ZFP36

Genes annotated directly: enables, IBA (6):
- A0A8I3PNP8
- HSPA14
- HSPA1A
- HSPA2
- HSPA9
- LOC119873859

Genes annotated directly: enables, IBA; IEA (4):
- CDC37L1 (cell division cycle 37 like 1, HSP90 cochaperone)
- TOMM34 (translocase of outer mitochondrial membrane 34)
- DNAJC9
- CDC37 (cell division cycle 37, HSP90 cochaperone)

Further genes annotated to more specific terms (66):
- TELO2 (telomere maintenance 2)
- DNAJB2
- TSC2 (TSC complex subunit 2)
- AHR (aryl hydrocarbon receptor)
- A0A8I3RW36
- DNAJB6
- LOC100683883 (dnaJ homolog subfamily B member 6-like)
- HDAC8 (histone deacetylase 8)
- KPNB1 (karyopherin subunit beta 1)
- CYP2E1 (cytochrome P450 family 2 subfamily E member 1)
- DNAJB12
- RPS3 (ribosomal protein S3)
- DNAJC8
- A0A8I3MAK4
- SLC12A2 (solute carrier family 12 member 2)
- STIP1 (stress induced phosphoprotein 1)
- DNAJC10
- LOC119881714 (hsc70-interacting protein-like)
- CDK1 (cyclin dependent kinase 1)
- USP19 (ubiquitin specific peptidase 19)
- DNAJB14
- FICD (FIC domain protein adenylyltransferase)
- DNAJC18
- BAG6 (BAG cochaperone 6)
- DNAJB8
- NPAS2 (neuronal PAS domain protein 2)
- NOD2 (nucleotide binding oligomerization domain containing 2)
- MVD (mevalonate diphosphate decarboxylase)
- HIF1A (hypoxia inducible factor 1 subunit alpha)
- PPEF2 (protein phosphatase with EF-hand domain 2)
- SNCA (synuclein alpha)
- UNC45A (unc-45 myosin chaperone A)
- A0A8I3Q158
- CYP1A1 (cytochrome P450 family 1 subfamily A member 1)
- DNAJB1
- CDK5 (cyclin dependent kinase 5)
- A0A8I3MV25
- UNC45B (unc-45 myosin chaperone B)
- SACS (sacsin molecular chaperone)
- TSC1 (TSC complex subunit 1)
- GMEB1 (glucocorticoid modulatory element binding protein 1)
- DNAJB3
- A0A8I3RTH7
- PGLYRP1 (peptidoglycan recognition protein 1)
- ST13 (ST13 Hsp70 interacting protein)
- TTC4 (tetratricopeptide repeat domain 4)
- AHSA1 (activator of HSP90 ATPase activity 1)
- A0A8I3NN88
- A0A8I3NT95
- DNAJC2
- A0A8I3MFV2
- GBP1 (guanylate binding protein 1)
- DRC9 (dynein regulatory complex subunit 9)
- FKBP6 (FKBP prolyl isomerase family member 6 (inactive))
- A0A8I3P514
- HDAC6 (histone deacetylase 6)
- LOC119866380 (hsc70-interacting protein-like)
- KSR1 (kinase suppressor of ras 1)
- ERN1 (endoplasmic reticulum to nucleus signaling 1)
- A0A8I3PZK1
- NR3C1 (nuclear receptor subfamily 3 group C member 1)
- NUP62 (nucleoporin 62)
- RNF207 (ring finger protein 207)
- HIKESHI
- A0A8I3PA26
- BMAL1 (basic helix-loop-helix ARNT like 1)

GO term: heat shock protein binding
Binding to a heat shock protein, a protein synthesized or activated in response to heat shock.
Identifier: GO:0031072
Parent terms: is a protein binding
Child terms with annotated genes: Hsp70 protein binding (51); Hsp27 protein binding (1); Hsp90 protein binding (35)
